# creatinine metabolic process

Organism: Xenopus tropicalis
Source: Gene Ontology annotations
Aspect: biological process
Evidence codes: ISS sequence or structural similarity

The chemical reactions and pathways involving creatinine, 2-amino-1,5-dihydro-1-methyl-4H-imidazol-4-one, an end product of creatine metabolism and a normal constituent of urine.

Genes annotated directly (1):
- slc16a12 (solute carrier family 16 member 12): acts upstream of or within, ISS

Identifier: GO:0046449
Synonyms: creatinine metabolism
Parent terms: is a lactam metabolic process
